# actin monomer binding

Organism: Homo sapiens
Source: miEAA, miRPathDB GO Molecular function mature

microRNAs (1):
hsa-miR-96-5p
